Set: NANOG 20526341 ChIP-Seq ESCs Human
Species: Homo sapiens
Database: Enrichr library ChEA 2022
Study: PMID:20526341
Set type: target genes near binding peaks of a transcription factor in ChIP experiments
Resource: https://maayanlab.cloud/chea3/

Genes (1579):
APBA1, RAD52, SCG5, GYPC, SMCP, NR5A2, GJD4, CEACAM3, SLC36A4, ENAH, CHST11, BEST1, ARHGAP11B, LILRA2, S100A7, DACT1, MRGPRF, ATRIP, MYH9, WNT2B, FUBP1, FAM53B, ZNF324, BTBD2, EXOC6B,
SLC8A3, LMTK3, SHQ1, NR0B2, KHDRBS1, BLOC1S1, FAM117A, HTR2A, NR6A1, CD2AP, PAQR7, GDPD1, TPSB2, MERTK, B3GNT3, NPPB, NPPA, KRTAP3-1, HYAL1, HOXA7, PRPH, CPPED1, REEP3, NLRP10, HPS1,
SLC24A1, BLM, FGF5, BEGAIN, PSMB4, TESC, LRRC2, CIB4, LRRC18, AKR7L, EDN2, FCGR3A, CYP26C1, OR7D2, CATSPER1, FBXO2, GOLGA6D, S100A10, ZNF700, FEV, EFNB1, ADM, NAV2, NTAN1, CREBBP,
COL27A1, ARHGEF7, TAF13, WDR47, ZNF616, NR4A2, RPS21, LSM5, MAX, MYCBP, AGBL3, PIK3R2, OSBP, PMCH, PNLIPRP1, ITPKB, HOXB13, ARGLU1, EVX1, CCT8L2, FBXW10, HEXIM1, SHISA7, NDUFS8, HHLA2,
KCNC3, ELF4, LRIT3, SLC29A2, LY9, NAGLU, PCSK7, PINK1, PPP1R3G, ZNF302, DPP8, PDLIM3, ETV4, PMVK, HLA-DQA1, UBL5, GAPDH, TMED5, ZNF197, OR2AE1, ZNF485, PSMB2, AIFM2, RCC1, GAR1,
PTPRC, TNFRSF9, IPO8, GATA4, HDGF, ANXA10, C1R, ACVRL1, ESX1, CPSF7, ARHGEF37, GLIS2, TACC2, NUAK2, OR5L1, SSR2, EPHA10, FAH, MFSD6, DPYSL4, GPR84, RRN3, PEPD, ZNF446, DST,
DIO1, UBE2T, SH3BP1, HSPB2, SERPINA6, VDR, UBXN11, OLFM4, HMBS, CNIH3, IGF2BP1, S100A5, TRAFD1, SHISA4, SCNN1G, MCF2L2, NUDT18, ZNF551, CELA2A, ASGR2, HOOK2, SAMHD1, CLDN6, HTR7, KIAA0586,
ACTB, RDH16, ABHD15, THBS4, ZNF583, ZNF627, TAOK2, CCDC13, PCDHB7, EMX1, CYP3A5, RCCD1, FBXL4, LMNB1, PPIAL4G, DEFB132, HIGD1B, TRAPPC9, ELMO3, NSUN5, PACS1, BCAR3, KCNE1, PRAMEF17, PCBD2,
MSRB2, PLCL1, CDADC1, SHB, CCNG1, GDF11, ARHGAP28, OPN1SW, CCDC15, NUP153, SYPL2, ZNF732, LHX6, XPR1, EDF1, ZNF624, MYH7, NDUFB1, ADAM7, DCST2, CLEC6A, TMC3, EXOSC10, CAPN2, CD1D,
TBC1D24, OR9K2, CYP2U1, TTLL12, RINT1, BUD13, ZBTB7B, RERE, GEN1, VASP, MDFIC, DNAH17, PKN3, SACK1F, POMGNT1, ZNF283, SERPING1, FLVCR1, CR1L, RCOR3, SCOC, DVL1, FAM3D, NT5C1A, GTF2E1,
CCDC17, PBXIP1, MAP1S, TXNL1, TTC22, AURKA, PEX5, AMIGO2, RBX1, USP16, PANX3, ZNF697, USP30, TRANK1, KCNC4, RSPO3, BFAR, BID, KRTAP3-2, KCNJ15, SCO1, DIXDC1, KL, TDRD9, PTPRM,
PRSS36, HHEX, FGF7, CARHSP1, GUCA1A, HPX, F11, WNT9B, MYCN, SYNGR3, WNK4, ADIPOR1, KRT4, SYNGR4, TFAP2B, FGF23, KRTAP4-3, RPL22L1, LMOD1, PLAGL1, HDDC2, PROC, OR4K2, SPIN2A, AICDA,
LGALS7, LBX1, CGB8, SMOC1, RAB10, OPTC, PAQR4, ZIC1, C7, ALG10B, CSMD2, LGALS8, MYOZ1, APOBEC3C, PLSCR3, LRRC69, KREMEN2, SOHLH2, ZFPM1, TUBAL3, IGLL1, SUGT1, ZC3H14, OAT, SLC25A11,
WIPF1, LDB1, POLR2I, RCL1, NUMBL, SSB, HIVEP3, SYNGR1, RPL5, CDH24, PLAGL2, DPF2, RNF43, CRTC2, EIF2S3, ATP2B4, GCOM1, RUNX3, ZBED11, SSTR1, RRP9, MT1X, ZSCAN22, SLC16A10, KRT84,
IL20, ZNF311, HMGA1, GSTM2, KCNH4, CORT, TMCO1, MAPK14, USHBP1, ZNF8, ZNRF2, HCN4, PCDHGB3, GLRA3, CDKN3, FANK1, CLCA4, TRIM71, HOXC5, S100A6, ELOVL6, DENND4A, CNGA4, GPSM2, RCAN2,
ZNF224, RXRB, BTN2A2, GRID2, THSD1, SLTM, MEIS1, RGL4, UBB, ZNF787, AMN, OR52B6, LAMB2, ARX, PPP1R8, PROK2, PCBD1, ZKSCAN4, CDK20, PLRG1, RGN, CCDC70, AKR7A3, PGC, ZC3HC1,
MRPL46, RHBG, TTC5, MAT2B, COG2, POLR3C, CA14, BCL3, RDH14, PAX6, PPP1R3E, BRD10, ATP6V0C, SPRR1B, HBA1, SCT, IGSF21, CLEC2D, AVPR1B, PLS1, KCNK2, DNAJC10, CELF6, TFCP2, ZNF764,
SET, FDFT1, MMRN2, TAS2R16, YPEL3, NT5C2, DNMT1, SLFN12, SHANK2, GP6, ZNF738, CDS1, CCNB2, DEFB129, TRIM13, LMO2, PIM1, LAG3, EEF2K, RAB33B, SLC24A2, ERCC8, ATP8B2, IRF2BP1, IGFBP2,
PSPC1, MRPS12, SLC48A1, KRTAP3-3, RHOT1, PSMB11, NAA40, OR51F2, SRRM3, MYO9B, NRBF2, PHLDB1, KIR2DS4, YBX2, PSMA2, MORN5, RCBTB2, CAMK1, SMO, EVPLL, NLRC3, LSR, DACH2, CC2D1B, GNAI2,
TCF4, PAPSS1, GRIA2, KRTAP7-1, SP2, RAB1A, SNX6, PADI4, ATG4C, YTHDF3, ACSM4, CD44, COPS8, NCOA7, ZNF155, MAP3K13, ANKRD1, UBE2D1, STARD6, COXFA4, LRTM2, P2RY1, SLC2A3, BAX, LENEP,
SIX6, CALM2, MAGOHB, RNF220, SLC2A4RG, CHMP4B, S100A8, HLF, GSC, IL1RAPL2, MGMT, DCAF15, FOXC2, DBX1, MAMSTR, RAB22A, CACHD1, CDH5, NDFIP2, PHC2, TNFRSF19, CRIPTO, RHBDL2, GOLGA6C, CDC14B,
APCDD1L, DLST, SESN3, ZNF705A, FAM90A1, HSPB8, COG8, FYN, LCN1, TRIM66, DEK, MAP2K1, PCDHGB4, NUDC, DDX56, APOM, PAX9, RND2, AKIRIN1, KLHL34, DFFA, PHLDB3, ANKZF1, ZNF385A, MRPL20,
CTR9, LELP1, AMACR, ATP1A3, PCBP2, PMFBP1, VDAC2, CHAF1B, CACNA2D4, PRKCQ, ITK, SLC14A2, HOOK1, CSRNP1, RNF39, KRTAP4-1, ERN2, GRWD1, PDZK1IP1, UBR7, PIWIL1, DHX58, NUCB2, DTNA, MMS19,
SLC27A2, CANX, CHCHD4, MBD6, CD1E, ADAM30, MYL10, TAS2R5, REM1, TMEM278, OLAH, ANXA7, NFATC3, BEST4, KRT78, CDH7, YPEL4, OCA2, SLC22A3, SH3BGRL3, NLRP12, RHBDL3, ASAP1, CSF3, YEATS4,
DISP1, COQ6, ENGASE, PTOV1, LRRC15, KHDC1, HES2, NEIL1, FBXL15, CACNG1, DDAH2, MMP3, FASTKD5, DMPK, GOSR1, S100P, CSNK1G1, RNASEH2C, HBA2, FAM13A, SERBP1, CAMK1G, FBXO16, RNF112, NAGPA,
SRL, ABCB10, KRT1, GH1, FURIN, KRT36, PGAP2, EPHB4, DRC12, EFCAB10, DCDC2B, GPR27, CSRNP2, SLC2A7, CLIP3, UEVLD, RPS6KB1, ZP3, NIPAL3, COL13A1, ABCD2, FZR1, TRADD, KRTAP19-1, TAC1,
FABP2, BMPR1B, BCL2L15, LPIN1, TOMM20, TMEM219, RARB, HABP2, TRPC7, RET, RBM18, CWH43, CRHR1, ATF6, PARL, ZC3H11A, MTMR10, CR2, THAP3, KCTD21, IFNG, RWDD1, STAMBPL1, MYD88, CRP,
NDN, TAF9, CPAP, MBD3L3, TM7SF2, JMJD7-PLA2G4B, TRIM54, LRP6, SLC32A1, PPIAL4D, RPS9, CCR3, SLC15A1, TEKT5, SPOCK2, RYR1, RNF113B, PRKAB1, IQCC, ELOVL7, SLC4A5, MUSK, CCDC157, TEX15, COMMD1,
HSPB7, SRRM4, PLXND1, CABYR, SYNRG, MAP1LC3C, MYL3, OR6C75, OR2B2, EIF2B1, ACAP1, ATOH7, YAF2, CSH2, VAMP4, FCRLA, CEACAM6, NDUFA11, CAPN1, SEBOX, TNPO2, CDCP2, IL12RB1, POU2AF1, ARHGAP27,
CHAD, ASB16, PIP5KL1, RHOT2, NUFIP1, MYL6B, MYLK2, PRKACA, OR56A1, GABRR1, DAPK1, ANXA3, SLC10A5, SEPHS2, EPN3, STXBP3, CCL7, AMIGO1, TNFSF9, BSX, ERN1, MAN2A2, MPL, FOXN1, IDI2,
LCOR, RBCK1, SNX31, CCDC144A, SFXN3, SLC12A6, RNH1, ZMYND12, SYNGAP1, ESYT1, CNKSR1, PECR, RPL10A, USP22, AQP10, MAPK8, CLDN7, UAP1, STH, AARS2, ZFP82, ZIK1, RFXAP, ZNF467, DCAKD,
HOXC9, RNF111, PDCD6, RRP12, PRB1, SLC30A1, OR6C65, CACNG4, PRELP, PPP1R14A, CXCR5, CCL5, HDAC6, SLC43A2, WFIKKN1, SLC6A17, DYRK4, PRELID2, GNAZ, CNTNAP3, RERGL, ROM1, MED14, NHERF1, SPTB,
GUCY2C, GDPD2, STARD3, ASGR1, HPR, LGALS4, IGF1, CCL18, SELPLG, AP2A2, TAS1R2, PRC1, PLAG1, STC1, CNOT3, NOP56, FCER1A, GRTP1, DEFB110, RGS14, KRTAP12-1, AQP9, DNAJB7, MCOLN3, CD200R1L,
IZUMO1, SMARCC2, DIRAS3, OAS3, AQP5, PSMB3, ZNF195, GJA9, GGCX, PPM1N, GPR83, TSLP, BTBD8, TLE6, CMTM7, COL28A1, TMEM163, WWP2, LIPC, DPPA3, ZNF691, MS4A7, COMMD9, CELF2, CAPZA1,
MBP, BCAS1, TXNDC15, FCRLB, SLCO2B1, MSI1, FBLL1, ACADSB, OR4D9, KCNH1, JUN, ERCC4, GADD45GIP1, FOXF1, PPP1R2, MLF1, FST, VCAM1, UBL4B, FOXD1, CYP19A1, PPIAL4E, APC2, LRRC36, NGF,
MED13L, ZNF304, BTG4, TUBB2B, RPS19BP1, KRI1, SAMD1, FRG2, LYZL2, PPIF, ASAP2, EVI5L, MUL1, OR52I2, AP1B1, SFRP5, ADAP2, CCDC39, UCP1, OR2AT4, PTPRA, GPR149, USP6NL, MRPL3, SOCS4,
DYRK2, TP53BP2, RSPH1, COPB1, N4BP3, HS3ST1, CETN3, EGLN2, NBPF15, ZNF785, SLC22A10, CD9, NRIP2, RPL7L1, XKR7, TACSTD2, RPL15, NUP35, TRIM62, MTMR12, AJAP1, TAF7L, ING5, RBP7, PRRT4,
TRIM11, FAM170B, NF1, HOMEZ, TMEM143, DNM2, PIP4K2C, MCOLN2, WFDC11, SDCCAG8, ZNF555, MST1R, CASQ2, CCNL2, FAM167A, CST11, CDK8, ZNF426, OTUB1, STAM2, EI24, TNFRSF1A, UBXN2A, ZNF649, SHD,
OTUD5, TRIM4, MTUS2, MICB, HCN1, SFMBT1, CD151, TMEM126A, PTPRG, ITFG2, SCD, SEC11A, GLIPR1L2, FSHR, EID2B, PIGS, RELA, CDC6, VASH1, LEPROT, OR6K6, PKDCC, PSRC1, PLXNA4, OR8I2,
C1QTNF9B, GIGYF2, NTN3, MRAP2, GOT1L1, MPPED1, PLEK2, PTTG1IP, CASC3, PDCD7, CCDC124, NDFIP1, TSPAN16, NFS1, SLC6A12, PRDM1, JUP, NQO2, HAUS3, ZBTB8A, SAV1, ZFP14, STAR, S1PR5, CUL1,
GZMK, OR6M1, ZNF786, ERI2, MAP3K6, P2RY11, EIF2S1, TIMM13, EMX2, SAT2, LOXHD1, GSTM5, N4BP2L2, CAV1, KLRD1, ZNF793, ZNF225, MMGT1, MARVELD3, BEND6, PPM1J, PGLYRP1, ANKLE1, SARS2, RNASEH2B,
POLR3A, NTM, PRUNE2, PLS3, USP53, HSPB9, OPTN, CAMK2N1, LPAR5, GREM2, FANCF, TBC1D19, INTS5, STK24, PTPRJ, SORBS1, OPALIN, ZNF761, RAD54L, ARL5A, RSPRY1, HIGD1A, CCDC68, PPP1CC, TRPC4,
SHC2, LYZL6, GNB3, IFT88, MATN3, RPS10, S1PR4, INTS4, PAX8, SPEM1, ATP8A2, LAMC1, GTPBP3, OOEP, CST6, BAG3, RASSF8, NTHL1, KRT85, CREG1, CASQ1, ERI3, HOXC13, CLK2, CLDN8,
CD38, DUSP11, COX6A2, CLSTN2, FGF2, HERC6, GHRH, ANGPTL1, AIPL1, GRAPL, WRN, ZNF625, ADH4, CALML4, RAB40C, ESR2, KRT86, PXMP4, OST4, MMP25, MAP3K11, ISLR2, PRRX1, CDKL4, ALDH3B2,
LGALS3, ZMYND15, DCC, BMP7, TRAPPC3, AGL, TNNI1, CRTAC1, ACOX2, PRKCA, NOS1, EML5, ARL13A, PADI3, LENG8, KRT6B, ANKRD40, HTR2B, CGA, ZNF211, PDCD1LG2, TOB1, RIMBP3B, UBXN4, SACK1B,
MFSD2A, GALNT6, SRC, CELSR3, GSTA5, FBXL20, TRIM31, MBTPS1, C1QL4, RNASEH2A, FRAT1, TTL, SH3GLB1, GJB4, PLA1A, VHL, TM4SF20, TAL1, ANKRD45, RCAN3, SLAMF7, ULK3, BCL2L10, SCMH1, CIITA,
LCE2A, SLC25A31, ATP1A1, PRKACB, IFITM2, COX11, GSTP1, OR8B3, C2, LCT, MC5R, ZNF737, PPP1R1A, WNT5B, NFASC, TESK1, SMTNL2, DUSP23, SOBP, ACADVL, LPGAT1, KLHL32, KLK1, NEUROG1, ITGA10,
GPR21, FOXA1, ZBTB26, ALKBH3, ORMDL3, MAN1C1, BEST2, HSDL2, SGCB, OR8S1, ABCB1, RFESD, IL27, OR8G5, RASA2, CCKBR, FBXO11, SULT1E1, DCAF7, SHBG, PWP1, ACOT7, ZNF169, SHKBP1, TFF2,
FEZF1, NANOS2, FMO3, PCDHAC2, CHMP2B, TOR1AIP2, FCRL6, PRMT6, IL17C, ZPBP2, DDX47, DCTN6, POFUT3, OR4L1, PLXNC1, NPEPPS, LDB2, MTMR1, SUV39H2, TRIP11, IRAK1BP1, FBXL5, PCDHB14, IRF2BP2, TTYH2,
MPHOSPH9, PHGDH, PHOSPHO1, APH1A, EPS8L3, ARHGAP17, ACOT2, NAPB, FBXO3, BAG5, PCDHA9, MLLT10, KCMF1, HMCN1, KRTAP2-4, SERPINB12, CNPY3, TRIM45, YEATS2, FGD1, CASP7, LIX1L, EBI3, LOXL1, BCAS2,
C8B, PTPRCAP, IFITM5, RPF1, COPZ1, CLINT1, HFM1, IFITM1, ZNF683, SERTAD1, SIRPA, TPM4, COMMD2, ANTXR2, RUMY2, FBL, IFIT3, TAF1C, MPHOSPH10, HORMAD2, KLF1, RPS15, TCF7L2, DDHD1, DCT,
CYP2A6, DCAF17, ZNF575, RNF24, IVD, LHPP, NRXN3, SLC4A7, ZNF843, CD274, AHNAK, UQCR11, CCT3, CEND1, FRZB, B4GALNT1, IQCB1, CACNG3, SLC6A13, MPND, SEC14L4, USP37, PSEN2, PALM3, SYT2,
CDC37, HKDC1, PRPF19, DYRK1B, GNA15, AGR3, CD2, SLC7A9, GMNN, TNFRSF1B, PI4K2A, UBE2O, DHRS12, SHC1, SERPINB6, CPA3, DNAH14, ZNF93, ZBTB45, HLX, GRB14, CLCF1, SLC19A2, PLAUR, GSDMB,
SPIN2B, COPS7A, BMI1, NKX2-5, SIGLEC8, TMEM200B, PIGQ, NKX1-2, OR5T1, ETHE1, ATP10D, TMPRSS11F, RGS7BP, GRHPR, TSPAN14, RTN2, LRP2BP, CIDEC, GNPDA2, MND1, ZP2, ORAI3, ZNF525, YWHAG, XKR8,
FUT2, SNX9, ARG2, POLE3, SEC24C, STUB1, GPN2, APPL2, DMRTA2, SAMD14, IQCF6, WARS2, OR4K15, EXD1, ARHGEF18, SERINC2, BBC3, CTSF, GPR153, PSTPIP1, SLC30A9, PLD2, STARD3NL, CD40, CKMT2,
TRPM1, CXCL6, ZNF275, DAZAP2, NRAS, SCGB1A1, GP5, PGA3, DAGLB, C1RL, ZNF135, REXO1, WDR91, CLYBL, TMEM184B, TGS1, KIF23, TOP2A, ZNF436, STBD1, SLC44A1, LAIR2, CCDC87, HRNR, IAH1,
ZNF608, ZNF805, SAMD12, NDUFAF1, HEPACAM, HTT, EFNA1, THRB, HSD17B7, RP1, ARHGEF35, CR1, PHF23, TNFRSF10C, PNPT1, ZNF205, CLEC4A, GPD2, PDZD9, HEATR4, CAND1, CKS1B, ABCG2, POGK, ST8SIA1,
KLHL10, AIM2, LDLRAD3, AP2A1, HTR1A, REG4, UNC13C, DUXA, SLC22A9, ROCK1, TCHP, MCEE, VSIG10L, USP54, CLEC4C, ZNF571, MTMR7, AMPD1, ABCB6, SOX15, CEP164, NDST1, MAPK13, MUTYH, MT3,
HMX3, TNNI3, NEURL2, LYPLA2, ZFP42, RC3H2, MTF1, RBKS, ZNF597, GPX7, CBX5, MMP23B, NFRKB, CYP2J2, STAU2, CCDC74B, FOS, LGI1, ZSCAN10, RSU1, OR2V2, MAK, PRRG4, GCNT2, CSRNP3,
TM2D1, NOC2L, HSPA2, KRT10, PSPN, RFTN1, TGFBRAP1, AZIN1, FOXN3, STIM2, IKZF5, KLHL5, NOB1, RBM8A, KLK13, GUCA2B, MAP3K5, RARRES1, ARL17A, ITGB1, TMEM132D, CAPNS1, CDA, TAS2R42, OMP,
GAL3ST3, CAPZA3, CST8, BRD2, RPS26, OR52N1, TNFRSF8, MESP1, RRAS2, RHOC, LCN10, LGR5, TTPAL, ACBD7, MAP7D1, ALDH9A1, PIP4K2A, EFCAB5, USP39, BICC1, FAM135A, TMEM40, KLK4, ULBP3, MSX1,
ACVR1C, ZIM3, CSTF2T, SPRR1A, PLA2G5, SPATS2, MYOD1, HAL, MEGF9, FAM153B, NXPH4, ATL3, HAUS5, WHR1, BGLAP, FABP7, DOCK7, FLII, NMI, ODF2, RECK, FOSL1, WEE1, CHRAC1, RCC2,
SACK1G, CNOT2, CPNE9, MYO7A, KIF14, CPO, POLA2, CHRNA3, PIK3C3, NOTCH2, UBE2B, TMEM54, SATB2, LIG1, KRT16, PCTP, JOSD2, SIM1, GPR183, CCNE2, SLC25A43, GPHA2, TMEM125, ITGB3, OR4K5,
SLC25A41, FLT1, HOXA6, PARVG
